ALX1 (ALX homeobox 1)
Homo sapiens, ChEA3 tissue library, prostate

Content: genes co-expressed with the factor in samples of this tissue

Co-expressed genes (300):
TATDN2P3, OR6K2, SGCG, ATP6V0CP3, ALPK2, OR1F2P, TCEAL7, TGFBI, SLC17A9, LHX3, RP11-501C14.7, CNOT6LP1, ATAD2, BEX1, LOX, OR6K3, CALU, RP11-686D22.3, CANX, FGF2, IGF2BP1, C8orf88, ALDH1L2, PSIP1, CCR10,
XXBAC-BPG116M5.17, SMC2, SKA1, STC2, CMKLR2, RECQL, RBL1, CTD-2228K2.1, LINC02693, POGLUT3, RCN3, HMSD, RHEBL1, ERLIN1, DDR2, KIF11, CDH2, PEA15, DEK, SGTB, SCRN1, POLD3, BLM, KIF20B, CEP120,
SRP68P2, ASB1, PSMC3IP, SLC43A3, PTPDC1, E2F7, MDFIC, RPS24, MTBP, RRM1, RP11-119H12.4, H2AC10P, ERAP2, EIF3A, TOP2A, MAFG, ANXA2P1, SPX, THG1L, KIF24, XKR3, ANXA2, RFWD3, ANP32B, DIAPH3,
NKX2-6, RRM2, PRTFDC1, EIF2S2, SNX24, WARS1, CKLF-CMTM1, SLC3A2, APCDD1L, RHOBTB3, AHRR, RPS23P8, ARSI, PAPSS2, RPL26P30, ANXA5, C5orf34, OXT, NCAPG, MGME1, HDGFP1, SLFN11, USP1, RPP30, CLIC4,
ELF4, ASPHD2, CEP57, TMSB15B, UBLCP1, SLF1, GFRA1, SEPTIN8, CDCA5, SLU7, CEP78, ZNF572, TAF2, THY1, CARS1, RP9, PHF19, HMGB2, SMIM10, CGAS, BCAT1, KIF18A, RP11-453O22.1, CDR2, METRNL,
CCDC82, RBBP7, PANK2, PKP1, PTX3, GARS1, KIF2C, H1-0, UNC5B, SPATA25, ARL13B, YIPF5, AKR1B1, EIF1, SPDL1, MTHFD2, FRMPD4, BRCA1, KIF23, ACP1, CLSPN, MND1, MKI67, MSANTD3-TMEFF1, KRT5,
NCAPG2, KIF4A, NSD2, XRCC4, RIBC2, AC009238.6, AP3B1, TMEFF1, GPR19, RP11-1166P10.1, ELP1, IL22RA2, DPY19L1, SLC6A15, NR3C1, RTL3, PLRG1, CDC25B, MCMBP, QRFPR, CNTRL, HSPA13, ATAD5, ARMCX1, PLK4,
MCM8, STEAP1B, IL11, DSN1, MELK, CTD-2545G14.7, BACE1, TENT5B, MSH2, NOC3L, RAB7B, HR, TBX18, ZNF354C, TTC33, GNG12, GPX8, C9orf40, GOLT1B, BUD31, TXNL4B, TENM3, RFC4, RAB33A, RP1-228P16.1,
ASNS, ASPM, UBE2A, ICE1, DERL1, HMGN2P8, NTAQ1, TPX2, LCE1E, LY6D, FNDC8, CWC27, PCGF6, DEPDC7, ZNF367, CHEK1, MSH6, SLC71A2, EXO1, CDK7, ETV5, SERPINH1, MAP1LC3B, NOP56P1, CTB-60B18.22,
NPM1, OSBPL6, CEP55, CHUK, CAVIN1, EDA2R, LMO1, HMGN2, TOP3A, ASF1B, HELLS, NEMP1, TCF19, RAD50, MASTL, SV2A, CERK, NDC80, FANCI, TENT4A, PCNA, PPWD1, HCG4P5, PRIM1, UBN1,
PMAIP1, P4HA2, CHCHD3, ENO1, TPD52L2, KRT16, ACYP1, THAP10, FBXO5, PSAT1, RAD1, FANCD2P2, RP11-758G22.2, PKN3, LAMP3, ARL6IP6, SERPINB8, CCDC89, ERAP1, HSPA9, MTRR, RP11-566F5.1, ANLN, STAG1, STAU1,
SYDE1, TRAM2, RP11-56M3.1, FOXD1, STX2, CD2BP2, SMC4, NOL8, GADD45A, TFDP1, MCM6, TRPC1, C1QTNF2, E2F1, DONSON, C4orf46, C18orf54, KIF14, CDK5RAP2, VIM, CENPK, PLOD3, FEN1, OR6N2, RP11-807C20.2
